LMBR1 (Homo sapiens): relations recorded in curated interaction databases

LMBR1 interacts with ABCC8 (BioGRID) [PMID 33961781]; ABHD14A (BioGRID) [PMID 33961781]; APEX1 (BioGRID) [PMID 28986522]; ASGR2 (IntAct/BioGRID) [PMID 26186194, 28514442]; C11orf87 (BioGRID) [PMID 33961781]; C1orf210 (BioGRID) [PMID 33961781]; C3AR1 (IntAct/BioGRID) [PMID 28514442]; C5AR1 (BioGRID) [PMID 33961781]; CACNG1 (BioGRID) [PMID 33961781]; CACNG6 (BioGRID) [PMID 33961781]; CCR6 (BioGRID) [PMID 33961781]; CD3D (BioGRID) [PMID 33961781]; CD3G (BioGRID) [PMID 33961781]; CLEC2D (IntAct/BioGRID) [PMID 28514442, 33961781]; CMTM5 (BioGRID) [PMID 33961781]; CSPG5 (BioGRID) [PMID 33961781]; DGCR2 (BioGRID) [PMID 33961781]; DPEP1 (IntAct/BioGRID) [PMID 28514442, 33961781]; EDNRA (IntAct/BioGRID) [PMID 26186194, 28514442]; EFNB2 (IntAct/BioGRID) [PMID 26186194, 28514442, 33961781]; EGFR (BioGRID) [PMID 28065597]; ENTREP3 (IntAct/BioGRID) [PMID 28514442]; FPR2 (IntAct/BioGRID) [PMID 28514442]; FRMD3 (IntAct/BioGRID) [PMID 28514442]; GCGR (BioGRID) [PMID 33961781].
LMBR1 interacts with GPR151 (BioGRID) [PMID 33961781]; GPR161 (IntAct/BioGRID) [PMID 28514442, 33961781]; GPR17 (BioGRID) [PMID 33961781]; GPR21 (IntAct/BioGRID) [PMID 28514442, 33961781]; GPR52 (IntAct/BioGRID) [PMID 26186194, 28514442, 33961781]; GPR84 (BioGRID) [PMID 26186194]; GRPR (IntAct/BioGRID) [PMID 28514442, 33961781]; HNRNPL (BioGRID) [PMID 28611215]; HTR3A (IntAct/BioGRID) [PMID 28514442]; IPPK (IntAct/BioGRID) [PMID 28514442, 33961781]; KLRC4 (BioGRID) [PMID 33961781]; LEPROTL1 (IntAct/BioGRID) [PMID 32296183]; LMBR1L (BioGRID) [PMID 31073040]; LMNA (BioGRID) [PMID 24623722]; LPAR1 (IntAct/BioGRID) [PMID 26186194, 28514442, 33961781]; LPAR6 (BioGRID) [PMID 26186194]; LRFN4 (IntAct/BioGRID) [PMID 28514442, 33961781]; LRP3 (BioGRID) [PMID 33961781]; LRRC8B (IntAct/BioGRID) [PMID 28514442, 33961781]; LSMEM2 (BioGRID) [PMID 33961781]; LYPD3 (IntAct/BioGRID) [PMID 26186194, 28514442, 33961781]; LYPD6 (IntAct/BioGRID) [PMID 26186194, 28514442]; NAT8B (BioGRID) [PMID 33961781]; NIPAL1 (BioGRID) [PMID 33961781]; P2RY12 (IntAct/BioGRID) [PMID 26186194, 28514442, 33961781].
LMBR1 interacts with P2RY2 (BioGRID) [PMID 33961781]; PCDHAC2 (IntAct/BioGRID) [PMID 28514442]; PDE3A (BioGRID) [PMID 33961781]; PTGER3 (BioGRID) [PMID 26186194]; RPN1 (BioGRID) [PMID 34079125]; S1PR1 (IntAct/BioGRID) [PMID 28514442]; S1PR4 (BioGRID) [PMID 33961781]; SEC61B (BioGRID) [PMID 32788342]; SLC22A9 (IntAct/BioGRID) [PMID 28514442, 33961781]; SMIM43 (IntAct/BioGRID) [PMID 26186194, 28514442]; ST3GAL1 (IntAct/BioGRID) [PMID 28514442, 33961781]; STS (IntAct/BioGRID) [PMID 28514442, 33961781]; TACR1 (IntAct/BioGRID) [PMID 28514442]; TMEM154 (BioGRID) [PMID 33961781]; TMEM169 (BioGRID) [PMID 33961781]; TMEM59 (BioGRID) [PMID 33961781]; TMEM95 (BioGRID) [PMID 33961781]; TNFRSF1A (IntAct/BioGRID) [PMID 28514442]; TSPAN15 (BioGRID) [PMID 33961781]; TTYH1 (BioGRID) [PMID 33961781]; UXS1 (IntAct/BioGRID) [PMID 28514442, 33961781]; VNN2 (IntAct/BioGRID) [PMID 28514442, 33961781]; YIPF3 (IntAct/BioGRID) [PMID 28514442]; ZACN (IntAct/BioGRID) [PMID 26186194, 28514442].